Organism: Homo sapiens
Source: Harmonizome dataset GeneRIF Biological Term Annotations
Set type: biological term
Association: gene-biological term associations from literature-supported statements describing functions of genes
Measurement: association by literature curation

Genes (151):
ABCA1 ABCA3 AGT ANGPT2 APOA1 APP ARHGEF2 ATF4 ATXN3 AURKA BBC3 BCL10 BCL2L11 BMP7 BRCA1 CA2 CARHSP1 CDC25A CDKN1B CEACAM1 CELF1 CFTR CHEK2 CHORDC1 CLIC1
COL1A1 COL1A2 COL3A1 COL4A5 COL7A1 CREBBP CRYAB CST3 CTSS CX3CL1 CX3CR1 CXCL1 CXCL13 CXCR5 DEK DICER1 DMD DPYS EGLN1 EGLN2 EIF4A2 ELAVL1 ENPP2 EPHA2 ERCC4
FANCD2 FBXO42 FBXW7 FOXO1 FXN GNA12 HIF1A HMGA1 HNRNPA1 HNRNPD HSP90AA1 HSP90AB1 HSPD1 IFT25 IL1RAP IL24 IRF3 ITPA JUN KCNA5 KCNE1 KCNQ1 KDM1A KMT2A LIMK1
MALT1 MAPK14 MBNL1 MCL1 MDM2 MIF MIR135B MMP2 MMP9 MRE11 MYC MYCN NBN NEDD8 NFKB1 NLRP3 NUCLEOLIN OSM PAK1 PARK7 PGR PLK2 PMAIP1 PML PPM1B
PPP4C PRNP PSEN2 PSIP1 PTEN PTGES3 PTP4A3 PTPN11 PTPRD RAC1 RAD50 RBL2 RFC1 RHO RHOA RNASE3 ROCK2 RRM2 SCD SELL SENP6 SENP8 SERPINE1 SIGMAR1 SIRT4
SKP2 SNCB SOD1 SPINK5 STIM1 STMN1 TARBP2 TERT TGFB1 THBD THBS1 TIMP2 TLR4 TNC TNF TOP2A TP53 TPM1 TPT1 TSC22D1 TSC22D3 TTR UBE3A VHL WT1
ZAP70

Set: destabilization
